silver ion transmembrane transporter activity
Escherichia coli K-12, Gene Ontology annotations

Enables the transfer of silver (Ag+) ions from one side of a membrane to the other.

Identifier: GO:0015080
Synonyms: silver transporter activity
Parent terms: is a transition metal ion transmembrane transporter activity
Aspect: molecular function
Evidence codes: IMP mutant phenotype; NAS non-traceable author statement

Genes annotated directly (2):
- copA (Cu(+) exporting P-type ATPase;soluble Cu(+) chaperone): enables, IMP PMID:12832075
- cusA (copper/silver export system RND permease): enables, IMP PMID:11739772

Complexes and other annotated entities (1):
- Cus cation efflux complex: enables, NAS PMID:12813074
